Organism: Mus musculus
Source: miEAA, miRWalk GO mature

microRNAs (15):
mmu-miR-16-5p mmu-miR-17-5p mmu-miR-758-3p mmu-miR-181a-5p mmu-miR-375-3p mmu-miR-15a-5p mmu-miR-19b-3p mmu-miR-135a-5p mmu-miR-136-5p mmu-miR-324-3p mmu-miR-425-5p mmu-miR-541-5p mmu-miR-362-5p mmu-miR-20a-5p mmu-miR-149-5p

microRNA set: GO0033130 acetylcholine receptor binding
